Organism: Homo sapiens
Source: miEAA, NPInter mature

microRNAs (6):
hsa-miR-140-3p, hsa-miR-3184-3p, hsa-miR-744-3p, hsa-miR-665, hsa-miR-423-5p, hsa-miR-299-3p

microRNA set: NONHSAG052606
